Disease: primary autosomal recessive microcephaly 15
Species: Mus musculus
Database: Alliance of Genome Resources disease annotations
Description: A primary autosomal recessive microcephaly characterized by impaired intellectual development with poor speech, progressive microcephaly, and appendicular spasticity that has material basis in homozygous or compound heterozygous mutation in the MFSD2A gene on chromosome 1p34.
Identifier: DOID:0070277
Synonyms: MCPH15; MFSD2A-RELATED CONDITION; NEDMISBA; neurodevelopmental disorder with progressive microcephaly, spasticity, and brain imaging abnormalities
Parent terms: is a autosomal recessive primary microcephaly
Evidence codes: IEA electronic annotation

Associated genes (1):
- Mfsd2a (MFSD2 lysolipid transporter A, lysophospholipid): implicated via orthology, IEA based on MFSD2A (Hsa)
